Organism: Mus musculus
Source: Alliance of Genome Resources disease annotations
Evidence codes: IEA electronic annotation

Associated genes (9):
- Elane (elastase, neutrophil expressed): implicated via orthology, IEA based on Elane (Rno)
- Il1b (interleukin 1 beta): implicated via orthology, IEA based on Il1b (Rno)
- Gstt1 (glutathione S-transferase, theta 1): implicated via orthology, IEA based on GSTT1 (Hsa)
- Ulk1 (unc-51 like kinase 1): implicated via orthology, IEA based on Ulk1 (Rno)
- Nos2 (nitric oxide synthase 2, inducible): marker via orthology, IEA based on Nos2 (Rno)
- Muc2 (mucin 2): marker via orthology, IEA based on Muc2 (Rno)
- Pcna (proliferating cell nuclear antigen): marker via orthology, IEA based on Pcna (Rno)
- Muc4 (mucin 4): marker via orthology, IEA based on Muc4 (Rno)
- Mki67 (antigen identified by monoclonal antibody Ki 67): marker via orthology, IEA based on Mki67 (Rno)

Disease: mucositis
A gastrointestinal system disease that is characterized by painful inflammation and ulceration of the mucous membranes lining the digestive tract.
Identifier: DOID:0080178
Synonyms: mucositides
Parent terms: is a gastroenteritis; is a mouth disease
